Organism: Homo sapiens
Source: miEAA, miRTarBase mature

microRNAs (81):
- hsa-let-7e-5p
- hsa-miR-101-3p
- hsa-miR-103a-3p
- hsa-miR-107
- hsa-miR-1179
- hsa-miR-1272
- hsa-miR-1273h-5p
- hsa-miR-1285-3p
- hsa-miR-1306-5p
- hsa-miR-1307-3p
- hsa-miR-144-3p
- hsa-miR-149-3p
- hsa-miR-15a-5p
- hsa-miR-15b-5p
- hsa-miR-16-5p
- hsa-miR-195-5p
- hsa-miR-214-5p
- hsa-miR-24-3p
- hsa-miR-298
- hsa-miR-30b-3p
- hsa-miR-30c-1-3p
- hsa-miR-30c-2-3p
- hsa-miR-3122
- hsa-miR-3187-5p
- hsa-miR-3613-3p
- hsa-miR-3619-3p
- hsa-miR-3652
- hsa-miR-3665
- hsa-miR-3689a-3p
- hsa-miR-3689b-3p
- hsa-miR-3689c
- hsa-miR-3913-5p
- hsa-miR-424-5p
- hsa-miR-4284
- hsa-miR-4292
- hsa-miR-4308
- hsa-miR-4426
- hsa-miR-4430
- hsa-miR-4505
- hsa-miR-450a-1-3p
- hsa-miR-4638-5p
- hsa-miR-4647
- hsa-miR-4662b
- hsa-miR-4668-5p
- hsa-miR-4728-5p
- hsa-miR-4736
- hsa-miR-4776-5p
- hsa-miR-4800-5p
- hsa-miR-488-3p
- hsa-miR-497-5p
- hsa-miR-498-5p
- hsa-miR-5189-5p
- hsa-miR-548av-5p
- hsa-miR-548e-5p
- hsa-miR-548k
- hsa-miR-564
- hsa-miR-5681a
- hsa-miR-5787
- hsa-miR-612
- hsa-miR-647
- hsa-miR-6513-5p
- hsa-miR-6514-3p
- hsa-miR-6730-5p
- hsa-miR-6741-3p
- hsa-miR-6779-5p
- hsa-miR-6780a-5p
- hsa-miR-6785-5p
- hsa-miR-6788-5p
- hsa-miR-6791-5p
- hsa-miR-6799-5p
- hsa-miR-6811-3p
- hsa-miR-6838-5p
- hsa-miR-6842-3p
- hsa-miR-6847-3p
- hsa-miR-6860
- hsa-miR-6883-5p
- hsa-miR-7106-5p
- hsa-miR-7113-3p
- hsa-miR-8054
- hsa-miR-8071
- hsa-miR-887-5p

microRNA set: ZNF284
